MP:0003303 peritoneal inflammation
Mus musculus, Enrichr library MGI Mammalian Phenotype 2017

Set type: genes associated with a phenotype

Genes (9):
- Cd44 (CD44 antigen)
- Cebpe (CCAAT/enhancer binding protein epsilon)
- Gnai2 (G protein subunit alpha i2)
- Gucy1b1 (guanylate cyclase 1, soluble, beta 1)
- Lgals3 (lectin, galactose binding, soluble 3)
- Lyn (Lyn proto-oncogene, Src family tyrosine kinase)
- Nfkb1 (nuclear factor of kappa light polypeptide gene enhancer in B cells 1, p105)
- Ptgs2 (prostaglandin-endoperoxide synthase 2)
- St6gal1 (beta galactoside alpha 2,6 sialyltransferase 1)
